ABL1 (Homo sapiens): relations recorded in curated interaction databases

ABL1 interacts with ABI1 (IntAct/BioGRID/HPRD) [PMID 8943360, 9010225, 9593709, 11418237, 12672821, 17101133 and 2 more]; ABI2 (IntAct/BioGRID/HPRD) [PMID 7590236, 12569093, 17101133, 27229929, 28514442, 33961781]; ABL2 (BIND/IntAct/BioGRID/HPRD) [PMID 1383690, 12569093, 15735735, 27229929]; ABR (IntAct) [PMID 17474147]; ACAP1 (IntAct) [PMID 17474147]; ACE2 (BIND) [PMID 15791205]; ACTA1 (BioGRID/HPRD) [PMID 11309382, 16109371]; ADAM10 (BIND/IntAct) [PMID 15280379, 25036101]; ADAM15 (IntAct/HPRD) [PMID 11741929]; ADAM17 (BIND) [PMID 15280379]; ADAM9 (BIND) [PMID 15280379]; AHSG (IntAct) [PMID 17474147]; AIRE (IntAct) [PMID 17474147]; AKAP6 (IntAct) [PMID 17474147]; ANAPC15 (IntAct/BioGRID) [PMID 27229929]; ANKRA2 (BioGRID) [PMID 22649097]; AP2A1 (BioGRID) [PMID 19380743]; AP2B1 (BioGRID) [PMID 19380743]; AP2M1 (BioGRID) [PMID 19380743]; APBB1 (HPRD) [PMID 11279131]; APOL5 (IntAct) [PMID 17474147]; APP (IntAct/HPRD) [PMID 11279131]; AR (IntAct/BioGRID) [PMID 24728074]; ARHGAP17 (BioGRID/HPRD) [PMID 11431473]; ARHGEF11 (IntAct) [PMID 17474147].
ABL1 interacts with ASAP1 (IntAct) [PMID 17474147]; ASB16 (IntAct) [PMID 17474147]; ATF1 (BioGRID) [PMID 25852190]; ATM (IntAct/DIP/BioGRID/HPRD) [PMID 9168116, 9168117, 10212258, 11375976, 17409407, 20798688]; ATR (BioGRID) [PMID 10608806, 20798688]; BACE2 (BioGRID) [PMID 33961781]; BAG1 (BioGRID) [PMID 20675402]; BAZ2A (IntAct) [PMID 17474147]; BCAR1 (BioGRID/HPRD) [PMID 7780740, 8810278]; BCAR3 (BioGRID) [PMID 36736316]; BCL2L1 (IntAct/BioGRID) [PMID 16631755]; BCR (BIND/BioGRID/HPRD) [PMID 1383690, 1712671, 8112292, 11780146, 12543778, 21653319]; BIN1 (HPRD) [PMID 9356459]; BMP2K (BioGRID) [PMID 19380743]; BMP8B (IntAct) [PMID 17474147]; BRCA1 (IntAct/BioGRID/HPRD) [PMID 12024016, 17352427]; BRCA2 (IntAct) [PMID 17474147]; BRPF3 (IntAct) [PMID 17474147]; BST2 (BioGRID) [PMID 36736316]; BTK (HPRD) [PMID 12445832]; C3 (HPRD) [PMID 4062888]; C6 (IntAct) [PMID 17474147]; CABLES1 (HPRD) [PMID 11955625]; CABLES2 (BioGRID/HPRD) [PMID 11955625]; CASP9 (BioGRID/HPRD) [PMID 15657060].
ABL1 interacts with CAST (IntAct) [PMID 17474147]; CAT (BioGRID) [PMID 12777400]; CAV1 (IntAct/DIP/HPRD) [PMID 16151024, 20808760]; CBL (IntAct/BioGRID/HPRD) [PMID 8626543, 9174058, 9195915, 10829062, 11494134, 12475393 and 8 more]; CBLB (BioGRID) [PMID 19380743]; CCKBR (IntAct) [PMID 17474147]; CCND2 (BioGRID) [PMID 7828850]; CD19 (HPRD) [PMID 11120811]; CD2AP (IntAct) [PMID 17474147]; CDC27 (IntAct) [PMID 17474147]; CDK1 (BioGRID/HPRD) [PMID 2183353]; CDK5 (HPRD) [PMID 10896159]; CDKL5 (IntAct) [PMID 17474147]; CDKN1A (BioGRID) [PMID 23007395]; CDKN1B (BioGRID/HPRD) [PMID 17254966]; CDON (IntAct/BioGRID) [PMID 19470755]; CELSR3 (IntAct) [PMID 17474147]; CENPA (IntAct) [PMID 17474147]; CEP43 (BioGRID) [PMID 17888034]; CEP57L1 (IntAct) [PMID 27229929]; CEP76 (IntAct) [PMID 27229929]; CHRD (IntAct) [PMID 17474147]; CKAP4 (IntAct/BioGRID) [PMID 25852190]; CKAP5 (IntAct) [PMID 17474147]; CNTFR (IntAct) [PMID 17474147].
ABL1 interacts with CNTNAP1 (IntAct) [PMID 17474147]; CREB1 (BioGRID/HPRD) [PMID 7565761]; CRK (BIND/IntAct/DIP/BioGRID/HPRD) [PMID 8194526, 9747873, 12097319, 12198159, 12384576, 15696159 and 9 more]; CRKL (IntAct/DIP/BioGRID/HPRD) [PMID 7493940, 7926767, 8524328, 8978305, 9067577, 9710592 and 10 more]; CSMD2 (IntAct) [PMID 17474147]; CTDSP2 (IntAct) [PMID 27229929]; CTNNB1 (IntAct/BioGRID) [PMID 17318191, 23950177]; CTNND2 (HPRD) [PMID 11891774]; CTTN (BioGRID) [PMID 35831314]; CUL4A (BioGRID) [PMID 30945288]; CUL4B (BioGRID) [PMID 30945288]; CUL7 (IntAct) [PMID 17474147]; CYP4F2 (IntAct) [PMID 17474147]; DAPK1 (IntAct/BioGRID) [PMID 29513927]; DDB1 (BioGRID) [PMID 12107171]; DDB2 (HPRD) [PMID 12107171]; DDX41 (IntAct) [PMID 17474147]; DDX5 (IntAct/BioGRID) [PMID 25852190]; DENND2B (IntAct/BioGRID/HPRD) [PMID 9632734]; DKKL1 (IntAct) [PMID 17474147]; DLGAP1 (IntAct) [PMID 17474147]; DLGAP2 (IntAct) [PMID 17474147]; DLGAP3 (IntAct) [PMID 17474147]; DLGAP4 (IntAct) [PMID 17474147]; DLX4 (IntAct) [PMID 17474147].
ABL1 interacts with DNASE1L2 (IntAct) [PMID 17474147]; DNM1 (IntAct) [PMID 17474147]; DNM2 (IntAct) [PMID 17474147]; DNM3 (IntAct) [PMID 17474147]; DOCK1 (DIP) [PMID 17515907]; DOCK3 (IntAct) [PMID 17474147]; DOK1 (BioGRID/HPRD) [PMID 9008161, 9822717, 10567556, 10688886, 11071635, 19823681 and 1 more]; DOK2 (BioGRID/HPRD) [PMID 9478921, 12777393, 15831486]; DOK3 (HPRD) [PMID 10567556]; DRG1 (IntAct/BioGRID) [PMID 25852190]; DUSP15 (IntAct) [PMID 17474147]; DVL2 (IntAct/BioGRID) [PMID 27229929]; EEF1G (IntAct/BioGRID) [PMID 25852190]; EFNA5 (IntAct) [PMID 17474147]; EFS (IntAct) [PMID 17474147]; EGFR (IntAct/BioGRID) [PMID 7678409, 16273093, 24658140, 25402006, 31980649]; EIF2A (IntAct/BioGRID) [PMID 25852190]; EMD (BioGRID) [PMID 19789182]; ENAH (HPRD) [PMID 17101133]; EP300 (IntAct/HPRD) [PMID 16648821]; EPB41L3 (IntAct) [PMID 17474147]; EPHA3 (BioGRID) [PMID 11494128]; EPHB2 (BioGRID/HPRD) [PMID 11494128]; EPS15 (IntAct/BioGRID) [PMID 17474147, 19380743]; EPS15L1 (IntAct) [PMID 37219487].
ABL1 interacts with ERBB2 (IntAct/BioGRID) [PMID 16273093, 19275932, 22973453]; ERBB3 (IntAct/BioGRID) [PMID 16273093, 22973453]; ERBB4 (IntAct/BioGRID) [PMID 16273093, 22973453]; ERCC6 (IntAct) [PMID 17626041]; ERRFI1 (BioGRID) [PMID 28842482]; EVL (BioGRID) [PMID 10945997]; EWSR1 (IntAct/BioGRID) [PMID 25852190]; F2RL2 (IntAct) [PMID 17474147]; FAM110A (IntAct) [PMID 17474147]; FBXO7 (BioGRID) [PMID 27503909]; FLNA (IntAct) [PMID 17474147]; FLNC (IntAct) [PMID 17474147]; FLT3 (IntAct) [PMID 28086240]; FOS (BioGRID) [PMID 18619508]; FOSL1 (IntAct) [PMID 37219487]; FOXF2 (IntAct) [PMID 17474147]; FUS (IntAct/BioGRID) [PMID 25852190]; FYB1 (IntAct) [PMID 17474147]; FYN (IntAct) [PMID 17474147]; G3BP2 (IntAct) [PMID 17474147]; GAB3 (BioGRID) [PMID 18235045]; GABBR1 (IntAct) [PMID 17474147]; GAD1 (IntAct) [PMID 17474147]; GJA8 (IntAct/BioGRID) [PMID 32296183]; GNS (IntAct) [PMID 17474147].
ABL1 interacts with GPR45 (IntAct) [PMID 17474147]; GPX1 (BioGRID/HPRD) [PMID 12893824]; GRAP2 (BioGRID) [PMID 9872323]; GRB10 (BioGRID) [PMID 9006901]; GRB2 (IntAct/BioGRID/HPRD) [PMID 7926767, 8194526, 9407116, 9516488, 14725908, 16955467 and 5 more]; GRIN2D (HPRD) [PMID 10777567]; GRIP2 (IntAct) [PMID 17474147]; GSTZ1 (IntAct) [PMID 17474147]; GSX2 (IntAct) [PMID 17474147]; GTF2F1 (BioGRID) [PMID 7533294]; GTF2IRD1 (IntAct) [PMID 17474147]; GTF3A (IntAct) [PMID 17474147]; GTF3C4 (BioGRID) [PMID 36736316]; HCK (IntAct/BioGRID/HPRD) [PMID 9407116, 10849448]; HCN2 (IntAct) [PMID 17474147]; HCN4 (IntAct) [PMID 17474147]; HERC1 (BioGRID) [PMID 33477751]; HEXA (IntAct) [PMID 17474147]; HIPK2 (BioGRID) [PMID 25944899]; HMGCS1 (BioGRID) [PMID 19953087]; HNRNPM (IntAct/BioGRID) [PMID 25852190]; HNRNPR (IntAct) [PMID 17474147]; HNRNPUL1 (IntAct) [PMID 37219487]; HOXC8 (IntAct) [PMID 17474147]; HSP90AA1 (BioGRID) [PMID 15937340, 16723087, 20675402, 21248063, 22939624].
ABL1 interacts with HSP90AB1 (IntAct) [PMID 22939624]; HSPA4 (BioGRID) [PMID 15937340, 16723087]; HSPA8 (BioGRID) [PMID 20675402]; HSPD1 (BioGRID) [PMID 16723087]; HSPE1 (IntAct/BioGRID) [PMID 25852190]; HUWE1 (BioGRID) [PMID 7968380]; ILF3 (IntAct/BioGRID) [PMID 25852190]; INPPL1 (BioGRID/HPRD) [PMID 10194451, 19380743]; ITGB2 (IntAct) [PMID 19234221]; JAK1 (BioGRID/HPRD) [PMID 9774693, 12130510]; JAK2 (HPRD) [PMID 9111318]; JUN (BioGRID/HPRD) [PMID 10637231, 18619508, 19818398]; KIFC2 (IntAct) [PMID 17474147]; KIT (IntAct/BioGRID/HPRD) [PMID 12374739, 24728074]; KMT2B (IntAct) [PMID 17474147]; KRT31 (IntAct/BioGRID) [PMID 32296183]; LARS1 (BioGRID) [PMID 26344197]; LATS2 (BioGRID) [PMID 23852372]; LCK (IntAct) [PMID 17129785]; LIG3 (IntAct) [PMID 17474147]; LRBA (IntAct) [PMID 17474147]; LRP2 (IntAct) [PMID 17474147]; LRRC59 (IntAct/BioGRID) [PMID 25852190]; LRRK1 (IntAct/BioGRID) [PMID 20697350, 24947832, 29513927]; LRRK2 (IntAct) [PMID 24947832].
ABL1 interacts with LTBP2 (IntAct) [PMID 17474147]; MAP4K1 (IntAct/HPRD) [PMID 9346925, 11278340, 17474147]; MAP4K5 (HPRD) [PMID 9949177]; MAPT (BioGRID/HPRD) [PMID 16014719, 18070606]; MAVS (IntAct/BioGRID) [PMID 19914245, 28141795]; MBP (BioGRID) [PMID 19470755]; MDM2 (BioGRID/HPRD) [PMID 12110584, 16702947, 25624478]; MDM4 (BioGRID) [PMID 19075013]; MED14 (IntAct) [PMID 17474147]; MED25 (IntAct) [PMID 19290556]; MEPE (IntAct) [PMID 17474147]; MIA2 (IntAct) [PMID 17474147]; MICAL1 (BioGRID) [PMID 11827972]; MKI67 (IntAct) [PMID 17474147]; MSH4 (IntAct) [PMID 16397227]; MSH5 (IntAct/BioGRID) [PMID 16397227, 19442657, 22401567]; MTOR (BioGRID) [PMID 10753870]; MUC1 (IntAct/BioGRID/HPRD) [PMID 16888623]; MYD88 (BIND) [PMID 10383454]; NAA25 (BioGRID) [PMID 26344197]; NARS1 (BioGRID) [PMID 26344197]; NBEA (IntAct) [PMID 17474147]; NCF1 (BIND) [PMID 12681507]; NCK1 (IntAct/BioGRID/HPRD) [PMID 7926767, 10372803, 10967110, 11494134, 17474147]; NCKAP1 (BioGRID) [PMID 35271311, 36736316].
ABL1 interacts with NCKAP5 (IntAct) [PMID 17474147]; NCKIPSD (IntAct) [PMID 17474147]; NCOA3 (BioGRID) [PMID 18765637]; NCSTN (HPRD) [PMID 12021275]; NEDD4 (BioGRID) [PMID 19953087]; NEDD4L (BioGRID) [PMID 19953087]; NEDD9 (BioGRID/HPRD) [PMID 8668148, 8879209]; NEK8 (IntAct) [PMID 17474147]; NELFB (IntAct) [PMID 17474147]; NFASC (IntAct) [PMID 17474147]; NFKBIA (BioGRID) [PMID 12167702]; NFS1 (IntAct) [PMID 17474147]; NKX2-1 (IntAct) [PMID 17474147]; NOL4 (IntAct) [PMID 27229929]; NOTCH1 (IntAct) [PMID 27229929]; NOTCH3 (IntAct) [PMID 17474147]; NPVF (IntAct) [PMID 17474147]; NTRK1 (BioGRID/HPRD) [PMID 10679771, 10708759]; NXPH3 (IntAct) [PMID 17474147]; OGN (IntAct) [PMID 17474147]; ORC1 (IntAct) [PMID 17474147]; OSBPL5 (IntAct) [PMID 17474147]; P2RX7 (IntAct) [PMID 17474147]; PACSIN1 (IntAct) [PMID 31413325]; PAG1 (BioGRID/HPRD) [PMID 9334312].
ABL1 interacts with PAK2 (BioGRID/HPRD) [PMID 11121037]; PAK4 (BioGRID) [PMID 26344197]; PARK7 (IntAct) [PMID 23831022]; PARP1 (BioGRID) [PMID 24140708]; PAX3 (IntAct) [PMID 17474147]; PCDHA7 (IntAct) [PMID 17474147]; PCNA (BioGRID) [PMID 22238610]; PDE4D (BIND/BioGRID) [PMID 10571082]; PDGFRB (BioGRID) [PMID 19275932]; PDIA2 (IntAct) [PMID 17474147]; PFDN4 (BioGRID) [PMID 22939629]; PFN2 (BIND) [PMID 12677009]; PIK3R1 (BIND/IntAct/BioGRID/HPRD) [PMID 1383690, 8294442, 8781408, 16135792, 16219545, 17474147 and 1 more]; PIK3R2 (BioGRID/HPRD) [PMID 15556646, 19380743]; PKD1 (IntAct) [PMID 17474147]; PKM (IntAct) [PMID 24606918]; PLCG1 (BIND/IntAct/BioGRID/HPRD) [PMID 1383690, 10708759, 17474147]; PLEKHA4 (IntAct/BioGRID) [PMID 27229929]; PLSCR1 (HPRD) [PMID 11390389]; POLD1 (IntAct) [PMID 17474147]; POLR2A (HPRD) [PMID 7533294]; PPM1B (BioGRID) [PMID 26344197]; PPP3CA (IntAct) [PMID 17474147]; PRDX1 (IntAct/BioGRID) [PMID 17352427]; PRICKLE3 (IntAct) [PMID 17474147].
ABL1 interacts with PRKCD (IntAct) [PMID 16631755]; PRKCZ (BioGRID) [PMID 16631755]; PRKD1 (HPRD) [PMID 12637538]; PRKDC (BioGRID/HPRD) [PMID 9312071]; PRKN (BioGRID) [PMID 20823226, 21209200, 35509820]; PRSS21 (HPRD) [PMID 10945997]; PRX (IntAct) [PMID 17474147]; PSMA4 (BioGRID) [PMID 16678104]; PSMA7 (BioGRID) [PMID 16678104, 25620702]; PSMD4 (BioGRID) [PMID 16678104]; PSTPIP1 (BioGRID/HPRD) [PMID 11163214]; PTBP3 (IntAct) [PMID 22575643]; PTGES3 (BioGRID) [PMID 16723087]; PTPN1 (IntAct/BioGRID) [PMID 16537444, 36086954]; PTPN12 (HPRD) [PMID 11163214]; PTPN18 (HPRD) [PMID 11163214]; PTPN4 (IntAct) [PMID 17474147]; PTPN6 (BioGRID/HPRD) [PMID 8692915, 12468540]; PXN (BioGRID/HPRD) [PMID 9603926, 12777393, 36736316]; RAD51 (IntAct/BioGRID/HPRD) [PMID 9461559, 10212258, 19427856, 21653319]; RAD51B (BioGRID) [PMID 19657362]; RAD52 (HPRD) [PMID 12379650]; RAD9A (BioGRID/HPRD) [PMID 11971963]; RAN (BioGRID/HPRD) [PMID 11420673]; RAPGEF1 (IntAct/DIP/BioGRID/HPRD) [PMID 9067577, 16443220, 17474147, 17515907].
ABL1 interacts with RASA1 (BIND/BioGRID/HPRD) [PMID 1383690, 1571536]; RB1 (BIND/BioGRID/HPRD) [PMID 7828850, 8242749, 8626527, 9071815, 9632788]; REPS1 (BioGRID) [PMID 19380743]; RFX1 (BioGRID/HPRD) [PMID 9583676]; RGS20 (IntAct) [PMID 17474147]; RIMS1 (IntAct) [PMID 17474147]; RIN1 (BIND/IntAct/BioGRID/HPRD) [PMID 9144171, 15886098, 28514442, 33961781, 37219487]; RIN3 (IntAct) [PMID 17474147]; ROBO1 (BIND/HPRD) [PMID 10892742]; ROS1 (HPRD) [PMID 11266449]; RPL37 (BioGRID) [PMID 25852190]; RPLP1 (IntAct/BioGRID) [PMID 25852190]; RPP38 (IntAct) [PMID 17474147]; RPS21 (IntAct/BioGRID) [PMID 25852190]; RTF2 (BioGRID) [PMID 26344197]; RTL8C (IntAct) [PMID 17474147]; RTN4 (IntAct) [PMID 17474147]; RYBP (BioGRID) [PMID 8943360]; SCAI (BioGRID) [PMID 36736316]; SCARF2 (IntAct) [PMID 17474147]; SEC61B (HPRD) [PMID 12107171]; SELENON (IntAct) [PMID 17474147]; SEMA7A (IntAct) [PMID 17474147]; SF1 (IntAct) [PMID 26420826]; SF3B4 (IntAct) [PMID 17474147].
ABL1 interacts with SFN (IntAct/BioGRID/HPRD) [PMID 15696159, 16888623, 36931259]; SH3BP1 (IntAct/BioGRID) [PMID 1379745, 17352427]; SH3BP2 (HPRD) [PMID 8438166]; SH3KBP1 (BioGRID) [PMID 19531213]; SHANK3 (IntAct) [PMID 17474147]; SHB (IntAct/BioGRID) [PMID 17112510]; SHC1 (BioGRID) [PMID 8112292, 10194451, 19380743, 36736316]; SHD (BioGRID/HPRD) [PMID 9315092]; SHE (BioGRID/HPRD) [PMID 9315092]; SLC22A3 (IntAct) [PMID 17474147]; SLC24A1 (IntAct) [PMID 17474147]; SLC9A2 (BioGRID/HPRD) [PMID 10187839]; SNCA (IntAct/BioGRID) [PMID 24412932, 27348587]; SNX12 (IntAct) [PMID 17474147]; SNX17 (IntAct) [PMID 17474147]; SNX3 (IntAct) [PMID 17474147]; SNX8 (IntAct) [PMID 17474147]; SOCS1 (BioGRID) [PMID 22787435, 29991678]; SOCS3 (BioGRID) [PMID 22787435, 30236924]; SORBS1 (IntAct/BioGRID/HPRD) [PMID 11374898, 19891780]; SORBS2 (BioGRID/HPRD) [PMID 9211900, 12475393, 18559503]; SORBS3 (IntAct/HPRD) [PMID 16831423]; SOS1 (BioGRID) [PMID 8112292]; SOS2 (IntAct/HPRD) [PMID 9067577, 14679214, 17474147]; SP1 (IntAct) [PMID 17474147].
ABL1 interacts with SPAG9 (BioGRID) [PMID 19470755]; SPR (BioGRID) [PMID 36736316]; SPRR2A (IntAct/BioGRID) [PMID 18155796]; SPTA1 (BioGRID) [PMID 9593709]; SPTAN1 (BioGRID) [PMID 9593709]; SQSTM1 (BioGRID) [PMID 31789418, 36086954]; SRC (BIND/IntAct/BioGRID/HPRD) [PMID 1383690, 11494128, 11781820, 17318191, 17474147]; SRCIN1 (BioGRID) [PMID 23383002]; SRPK2 (IntAct/BioGRID) [PMID 23602568]; STAT5A (IntAct/DIP) [PMID 22286129]; STAT5B (IntAct) [PMID 31175292]; STK4 (BioGRID) [PMID 21715626]; STON2 (BioGRID) [PMID 19380743]; STUB1 (BioGRID) [PMID 20675402, 28128329, 29149649]; SUB1 (IntAct/BioGRID) [PMID 25852190]; SUV39H2 (IntAct) [PMID 17474147]; SYNJ2 (IntAct) [PMID 17474147]; TCL1A (IntAct) [PMID 27229929]; TERF1 (IntAct/BioGRID) [PMID 11375976]; TERT (HPRD) [PMID 10837221]; TGOLN2 (IntAct) [PMID 17474147]; TLN2 (IntAct) [PMID 19234221]; TMEM74B (IntAct) [PMID 17474147]; TMPO (IntAct/BioGRID) [PMID 17474147, 19789182]; TMPRSS2 (BioGRID) [PMID 888800001025].
ABL1 interacts with TOP1 (IntAct) [PMID 15448168]; TOP3B (BioGRID) [PMID 35748872]; TOPBP1 (BioGRID) [PMID 15961388]; TP53 (BioGRID/HPRD) [PMID 10629029, 10713716]; TP73 (IntAct/BioGRID/HPRD) [PMID 10391250, 10391251, 11278685, 12070014, 19442657, 25893286]; TRAF6 (BIND/BioGRID/HPRD) [PMID 10383454, 10635328, 36049365]; TRIM25 (BioGRID) [PMID 29117863]; TRIM39 (IntAct) [PMID 17474147]; TRMT2B (IntAct) [PMID 27229929]; TSKS (IntAct) [PMID 17474147]; TUB (BioGRID/HPRD) [PMID 10455176]; TULP4 (IntAct) [PMID 17474147]; TUSC2 (IntAct) [PMID 17486070]; TYRO3 (IntAct/BioGRID) [PMID 35384245]; UBASH3B (BioGRID) [PMID 19380743]; UBC (BioGRID) [PMID 23950177]; UHMK1 (IntAct) [PMID 17474147]; USP7 (BioGRID) [PMID 24317448]; VAV1 (IntAct/BioGRID) [PMID 11790798, 19234221]; VIRMA (BioGRID) [PMID 29507755]; VPREB1 (IntAct) [PMID 17474147]; VPS13A (IntAct) [PMID 17474147]; WASF1 (BIND/IntAct/BioGRID/HPRD) [PMID 10970852, 18559503]; WASF2 (IntAct/BioGRID/HPRD) [PMID 17101133, 35271311, 37219487]; WASL (HPRD) [PMID 16199863].
ABL1 interacts with WNK2 (IntAct) [PMID 17474147]; WRNIP1 (BioGRID) [PMID 17888034]; XPO1 (BIND/BioGRID) [PMID 16109371, 22833565]; XRCC6 (IntAct/BioGRID/HPRD) [PMID 9798959, 25852190]; YAP1 (BioGRID/HPRD) [PMID 18280240]; YTHDC1 (BioGRID/HPRD) [PMID 15175272, 34048709]; YWHAB (IntAct/BioGRID/HPRD) [PMID 15696159, 16888623, 25852190, 28514442, 33961781, 35271311]; YWHAE (IntAct/BioGRID/HPRD) [PMID 15696159, 16888623, 25852190, 35271311, 36931259]; YWHAG (IntAct/BioGRID/HPRD) [PMID 15696159, 16888623, 25852190, 28514442, 30021884, 33961781 and 2 more]; YWHAH (BIND/IntAct/BioGRID/HPRD) [PMID 15696159, 16888623, 25852190, 28514442, 33961781, 35271311 and 1 more]; YWHAQ (IntAct/BioGRID/HPRD) [PMID 15696159, 16888623, 22649097, 25852190, 36931259]; YWHAZ (IntAct/BioGRID/HPRD) [PMID 15696159, 16888623, 25852190, 35271311, 36736316, 36931259]; ZAP70 (BioGRID/HPRD) [PMID 7760813]; ZDHHC16 (BioGRID/HPRD) [PMID 12021275].
ABL1 is in a complex with ABI1 (CORUM) [PMID 23740246]; BCAR1 (CORUM) [PMID 23740246]; BRCA1 (CORUM) [PMID 12024016]; CTTN (CORUM) [PMID 20861316]; MYLK (CORUM) [PMID 20861316].